Disease: orofaciodigital syndrome XVIII
Species: Mus musculus
Database: Alliance of Genome Resources disease annotations
Description: An orofaciodigital syndrome that is characterized by short stature, brachymesophalangy, pre- and postaxial polysyndactyly, and stocky femoral necks, as well as oral anomalies and dysmorphic facial features that has material basis in homozygous mutation in the IFT57 gene on chromosome 3q13.
Identifier: DOID:0060961
Synonyms: IFT57-related condition; OFD18; OFDS XVIII; Oral-facial-digital syndrome type 18; Oral-facial-digital syndrome, type XVIII; Oral-facial-digital syndrome with short stature and brachymesophalangy
Parent terms: is a autosomal recessive disease; is a orofaciodigital syndrome
Evidence codes: IEA electronic annotation

Associated genes (1):
- Ift57 (intraflagellar transport 57): implicated via orthology, IEA based on IFT57 (Hsa)
